GOBP_REGULATION_OF_TRANSLATION_INITIATION_IN_RESPONSE_TO_ENDOPLASMIC_RETICULUM_STRESS
Mus musculus, MSigDB 2026.2.Mm, GO biological process

regulation of translation initiation in response to endoplasmic reticulum stress

Exact source: GO:0036491

Members (5):
Dnajc3, Eif2ak3, Nck1, Nck2, Tmed2
